Organism: Homo sapiens
Source: Probes & Drugs

Targets (4):
- OPRM1 (opioid receptor mu 1): cellular pActivity 6.36
- OPRK1 (opioid receptor kappa 1): cellular pActivity 7.19
- OPRD1 (opioid receptor delta 1): cellular pActivity 5.62
- OPRL1 (opioid related nociceptin receptor 1): cellular pActivity 8.49

Compound: PD091263
